Organism: Homo sapiens
Source: Human Reference Atlas ASCT+B tables
Organ: bone marrow
References: https://doi.org/10.1111/bjh.14467

Gene markers (4):
- SERPINF1 (serpin family F member 1)
- GZMB (granzyme B)
- JCHAIN (joining chain of multimeric IgA and IgM)
- IL3RA (interleukin 3 receptor subunit alpha)

Protein markers (10):
- AXL+
- CD11c-/+
- CD123+
- CD14-
- CD16-
- CD19-
- CD3-
- CD56-
- HLA-DR+
- Siglec6+

Cell type: Plasmacytoid Dendritic Cell, bone marrow
Located in: Bone marrow
